neural crest cell fate commitment
Mus musculus, Gene Ontology annotations

The process in which a cell becomes committed to become a neural crest cell.

Identifier: GO:0014034
Parent terms: is a stem cell fate commitment; part of neural crest formation; part of neural crest cell differentiation
Child terms with annotated genes: neural crest cell fate specification (2)
Aspect: biological process
Evidence codes: IMP mutant phenotype

Genes annotated directly (3):
- Edn1 (endothelin 1): involved in, IMP (part of pharyngeal arch artery morphogenesis) PMID:23933587
- Ednra (endothelin receptor type A): involved in, IMP (part of cranial skeletal system development) PMID:17294360; IMP (part of pharyngeal arch artery morphogenesis) PMID:23933587
- Sfrp1 (secreted frizzled-related protein 1): acts upstream of or within, IMP PMID:20130188

Further genes annotated to more specific terms (2):
Gsc Sox9
